Gene list: PMC8588809-NIHMS1746756-supplement-Supplemental tables.xlsx-Table 9 Comparison-AAK1 AAK1
Species: Homo sapiens
Database: Enrichr library Rummagene kinases
Study: PMC8588809
Set type: gene sets mined from supplementary tables of open-access papers
Resource: https://rummagene.com/

Genes (194):
GOLGA7, ATP5MC3, NUDT21, FAM8A1, CLCN4, ZFYVE21, FAM107B, CFAP97, SCAMP1, BLVRA, TM9SF2, CYB5B, GLRB, NDUFA2, ATP2B3, HSPA12A, VAMP3, DIPK1A, USP7, COPB1, ZBTB47, ATP2B2, RPLP0, RTL5, CYLD,
WAC, HNRNPA2B1, BTRC, NAPB, CLTC, GTF2B, RPL26L1, DNAJB4, BCL7C, RPS20, GRM5, CLDND1, MAGT1, SERBP1, FASTKD2, PRPS2, PPP1R14A, ALCAM, PTEN, TLN2, RPS25, UBLCP1, ZCCHC24, API5, PCBP4,
ERMN, NPTX2, CACNA1C, SSR4, MRPS11, TAPBP, MRPS7, RNF181, MATR3, HSP90B2P, B4GALT5, RPLP0P6, RPS9, ARHGEF6, RELA, PDE4DIP, HNRNPA3, TM9SF3, MRPL41, DCHS1, HNRNPF, RTN3, PLAA, SCRIB, DENR,
UCHL5, COX7A2P2, FGF12, LPAR1, ATXN10, TARDBP, OPALIN, REEP5, PACS2, RPS13, CYB5A, TCP1, MOBP, GSTO1, RPL31, IGSF3, PREX1, TLK1, ATG3, ARHGAP26, NEGR1, YIF1A, ATRX, PLCB1, PJA2,
MOG, INPPL1, DLG3, RNF130, NCKAP1, XPR1, POLR2G, BAG5, CAND1, KCND2, EIF5, DOCK3, PBX1, HSP90B1, PRKCE, PRKAG1, NPEPPS, PCM1, YWHAZ, FTL, SUCLG2, JAZF1, PTGR3, ZFP36L1, GRM7,
DNM1, RUFY3, HOOK1, BMS1, CADM2, CAMTA1, TMEM181, AFTPH, FAR2, KIFAP3, NR2F1, ACYP1, TMEM121B, MBP, YTHDC1, RUNDC3B, ATP6V1C1, ARHGEF7, MRPL36, NUS1, PGM2L1, GABRG2, RPL32, RSRP1, ANKRD10,
EIF1AY, CAPRIN1, HNRNPD, DPM3, ALKBH7, NSF, TMEM33, SLC9A1, HSPA4, PHLDB1, STRBP, RWDD1, CHIC1, HADH, RAB10, CSE1L, RNF13, PAFAH1B1, COX7A2, ITGB1, HSPH1, EIF1AX, SSB, NAP1L2, ACYP2,
CUL4B, SDHAF2, RPS7, SNAPIN, GRIA3, FAM3C, EXTL2, PLEKHG3, TMBIM1, CFL2, GJB1, PTPMT1, KLF9, NFE2L2, EVI2A, RPL26, MYO9B, LEPROT, FBXO11
